Organism: Schizosaccharomyces pombe
Source: Gene Ontology annotations
Aspect: cellular component
Evidence codes: IBA biological aspect of ancestor; IDA direct assay; IEA electronic annotation; NAS non-traceable author statement

Genes annotated directly (4):
- ndc80: part of, IDA PMID:15728720; NAS PMID:15728720; IDA PMID:28502666; IEA; 1 more
- nuf2 (protein Nuf2): part of, IDA PMID:15728720; NAS PMID:15728720; IDA PMID:28502666; IEA; 1 more
- spc24 (protein Spc24): part of, IDA PMID:15728720; NAS PMID:15728720; IDA PMID:28502666; IBA
- spc25: part of, IDA PMID:15728720; NAS PMID:15728720; IDA PMID:28502666; IEA; 1 more

GO term: Ndc80 complex
An essential outer kinetochore complex involved in the attachment of microtubule ends to the chromosomes during mitosis.
Identifier: GO:0031262
Synonyms: Nuf2-Ndc80 complex
Parent terms: is a protein-containing complex; part of outer kinetochore
